Disease: Walker-Warburg syndrome
Species: Danio rerio
Database: Alliance of Genome Resources disease annotations
Description: A congenital muscular dystrophy that is characterized by hypotonia, seizures, severe intellectual and developmental disability, eye abnormalities and early death and has material basis in mutations in multiple genes including POMT1, POMT2, ISPD, FKTN, FKRP, and LARGE1.
Identifier: DOID:0050560
Synonyms: alpha dystroglycanopathies; Chemke syndrome; MEB (Muscle-Eye-Brain) Syndrome; Muscle Eye Brain Disease; Muscle-Eye-Brain Diseases; Muscular Dystrophy, Limb-Girdle, Autosomal Recessive, With Mental Retardation
Parent terms: is a congenital muscular dystrophy; is a autosomal recessive disease; is a syndrome; is a Hereditary Eye Diseases; is a Cobblestone Lissencephaly
Child terms with annotated genes: congenital muscular dystrophy-dystroglycanopathy type A (14)
Evidence codes: IC inferred by curator; IEA electronic annotation; TAS traceable author statement

Associated genes (9):
- fktn (fukutin): implicated via orthology, IEA based on FKTN (Hsa)
- pomgnt1 (protein O-linked mannose N-acetylglucosaminyltransferase 1 (beta 1,2-)): implicated via orthology, IEA based on POMGNT1 (Hsa), Pomgnt1 (Mmu)
- b4gat1 (beta-1,4-glucuronyltransferase 1): implicated, TAS PMID:23359570
- pomt2 (protein-O-mannosyltransferase 2): implicated via orthology, IEA based on POMT2 (Hsa), tw (Dme)
- col4a1 (collagen, type IV, alpha 1): implicated via orthology, IEA based on Col4a1 (Mmu)
- crppa (CDP-L-ribitol pyrophosphorylase A): implicated, TAS PMID:22522421
- rxylt1 (ribitol xylosyltransferase 1): implicated, IC PMID:27130732
- fkrp (fukutin related protein): implicated via orthology, IEA based on FKRP (Hsa)
- pomt1 (protein-O-mannosyltransferase 1): implicated via orthology, IEA based on PMT4 (Sce), POMT1 (Hsa), rt (Dme)

Further genes annotated to more specific terms (6):
gmppb, pomk, b3galnt2, pomgnt2, large1, dag1
